GOBP_INTRALUMENAL_VESICLE_FORMATION
Mus musculus, MSigDB 2026.2.Mm, GO biological process

intralumenal vesicle formation

Exact source: GO:0070676

Members (5):
Pld3, Pld4, Prkn, Rilp, Snx3
